Disease: neonatal respiratory failure
Species: Rattus norvegicus
Database: Alliance of Genome Resources disease annotations
Description: A respiratory failure that is characterized by inadequate gas exchange by the respiratory system in neonates.
Identifier: DOID:11161
Synonyms: respiratory failure of newborn
Parent terms: is a respiratory failure
Child terms with annotated genes: congenital myopathy 15 (1); developmental and epileptic encephalopathy 71 (2)
Evidence codes: IEA electronic annotation

Associated genes (2):
- Abca3 (ATP binding cassette subfamily A member 3): implicated via orthology, IEA based on ABCA3 (Hsa)
- Ralgapa1 (Ral GTPase activating protein catalytic subunit alpha 1): implicated via orthology, IEA based on RALGAPA1 (Hsa)

Further genes annotated to more specific terms (3):
- Tnnc2 (troponin C2, fast skeletal type)
- Gls (glutaminase)
- Gls2 (glutaminase 2)
